# acyltransferase activity

Organism: Aspergillus nidulans FGSC A4
Source: Gene Ontology annotations
Aspect: molecular function
Evidence codes: IBA biological aspect of ancestor; IEA electronic annotation; TAS traceable author statement

Catalysis of the transfer of an acyl group from one compound (donor) to another (acceptor).

Genes annotated directly (4):
- ANIA_11126 (lysophospholipid acyltransferase family protein): enables, IBA; IEA
- ANIA_10813 (uncharacterized protein): enables, IBA
- ANIA_03175 (uncharacterized protein): enables, IBA
- easC: enables, TAS PMID:18559263

Genes annotated directly: enables, IEA (64):
- afoE
- afoG
- ANIA_00206 (lysophospholipid acyltransferase family protein)
- ANIA_00523 (protein pkdA)
- ANIA_00608 (GNAT family N-acetyltransferase)
- ANIA_01059 (carnitine O-acetyltransferase facC)
- ANIA_01840 (uncharacterized protein)
- ANIA_02032 (protein pkhA)
- ANIA_02035 (protein pkhB)
- ANIA_02870 (protein ngn15)
- ANIA_03230 (protein pkfA)
- ANIA_03386 (protein pkiA)
- ANIA_03466 (alpha-ketoglutarate dehydrogenase kgdB)
- ANIA_03612 (type I polyketide synthase)
- ANIA_03639 (putative 2-oxo acid dehydrogenases acyltransferase)
- ANIA_04009 (thiolase family protein)
- ANIA_04353 (putative sterol carrier protein)
- ANIA_05475 (beta-ketoacyl)
- ANIA_05599 (putative glycerol-3-phosphate acyltransferase Sct1)
- ANIA_05646 (3-ketoacyl-coA thiolase peroxisomal A precursor)
- ANIA_05698 (thiolase family protein)
- ANIA_05853 (uncharacterized protein)
- ANIA_05878 (putative peroxisomal 3-ketoacyl-coA thiolase (Kat1))
- ANIA_06139 (1-acylglycerol-3-phosphate O-acyltransferase SLC1)
- ANIA_06234 (protein sidF)
- ANIA_06279 (carnitine O-acetyltransferase acuJ)
- ANIA_06375 (uncharacterized protein)
- ANIA_06431 (uncharacterized protein)
- ANIA_06448 (protein pkbA)
- ANIA_06708 (dihydrolipoyllysine-residue acetyltransferase pdhA)
- ANIA_06791 (type I polyketide synthase)
- ANIA_07022 (uncharacterized protein)
- ANIA_07071 (protein pkgA)
- ANIA_07489 (putative beta-ketoacyl synthase (Cem1))
- ANIA_07837 (putative polyketide synthase)
- ANIA_07838 (uncharacterized protein)
- ANIA_07880 (uncharacterized protein)
- ANIA_07903 (beta-ketoacyl)
- ANIA_08910 (type I polyketide synthase)
- ANIA_09005 (type I polyketide synthase)
- ANIA_09245 (beta-ketoacyl synthase)
- ANIA_09407 (fatty acid synthase subunit fasA)
- ANIA_10080 (GNAT family N-acetyltransferase)
- ANIA_10430 (uncharacterized protein)
- ANIA_10447 (choline/carnitine O-acyltransferase)
- ANIA_10512 (thiolase family protein)
- ANIA_11191 (type I polyketide synthase)
- apdA
- aptA
- ausA
- easB
- erg10B (acetyl-CoA C-acetyltransferase)
- erg13 (hydroxymethylglutaryl-CoA synthase)
- fma-PKS (polyketide synthase fmaB)
- gwt1 (glucosaminyl-phosphotidylinositol O-acyltransferase)
- kat1 (putative 3-ketoacyl-CoA ketothiolase (Kat1))
- mdpG
- orsA
- pdx1 (protein pdhX)
- pkiB
- sdgA
- stcA
- stcJ
- wA

Further genes annotated to more specific terms (241):
aclA, acuE, akr1, alnF, AN10449, AN11873, AN1226, AN7461, ANIA_00226, ANIA_00247, ANIA_00436, ANIA_00441, ANIA_00444, ANIA_00482, ANIA_00626, ANIA_00743, ANIA_00758, ANIA_00840, ANIA_00875, ANIA_00883, ANIA_00911, ANIA_00969, ANIA_00981, ANIA_00987, ANIA_01143,
ANIA_01159, ANIA_01179, ANIA_01328, ANIA_01360, ANIA_01402, ANIA_01416, ANIA_01504, ANIA_01572, ANIA_01621, ANIA_01658, ANIA_01696, ANIA_01706, ANIA_01746, ANIA_01761, ANIA_01782, ANIA_01874, ANIA_01909, ANIA_01995, ANIA_02096, ANIA_02102, ANIA_02162, ANIA_02184, ANIA_02212, ANIA_02256, ANIA_02257,
ANIA_02294, ANIA_02413, ANIA_02436, ANIA_02442, ANIA_02464, ANIA_02479, ANIA_02490, ANIA_02708, ANIA_02720, ANIA_02745, ANIA_02761, ANIA_02961, ANIA_03039, ANIA_03071, ANIA_03136, ANIA_03162, ANIA_03278, ANIA_03344, ANIA_03384, ANIA_03419, ANIA_03447, ANIA_03541, ANIA_03644, ANIA_03689, ANIA_03825,
ANIA_03828, ANIA_03879, ANIA_03907, ANIA_03923, ANIA_03999, ANIA_04046, ANIA_04056, ANIA_04072, ANIA_04208, ANIA_04272, ANIA_04294, ANIA_04332, ANIA_04359, ANIA_04399, ANIA_04497, ANIA_04518, ANIA_04637, ANIA_04781, ANIA_04955, ANIA_04992, ANIA_04993, ANIA_05051, ANIA_05053, ANIA_05093, ANIA_05185,
ANIA_05283, ANIA_05330, ANIA_05345, ANIA_05351, ANIA_05420, ANIA_05495, ANIA_05640, ANIA_05732, ANIA_05866, ANIA_05906, ANIA_05934, ANIA_05946, ANIA_05961, ANIA_06049, ANIA_06052, ANIA_06136, ANIA_06159, ANIA_06250, ANIA_06393, ANIA_06404, ANIA_06411, ANIA_06433, ANIA_06435, ANIA_06530, ANIA_06555,
ANIA_06574, ANIA_06609, ANIA_06645, ANIA_06646, ANIA_06836, ANIA_06905, ANIA_06906, ANIA_06908, ANIA_07171, ANIA_07233, ANIA_07338, ANIA_07374, ANIA_07431, ANIA_07577, ANIA_07713, ANIA_07855, ANIA_07856, ANIA_07873, ANIA_07944, ANIA_08005, ANIA_08013, ANIA_08117, ANIA_08134, ANIA_08258, ANIA_08373,
ANIA_08488, ANIA_08526, ANIA_08539, ANIA_08604, ANIA_08702, ANIA_08749, ANIA_08780, ANIA_08807, ANIA_08844, ANIA_09204, ANIA_09250, ANIA_09265, ANIA_09305, ANIA_09320, ANIA_09408, ANIA_09421, ANIA_09437, ANIA_09493, ANIA_09513, ANIA_10068, ANIA_10100, ANIA_10185, ANIA_10228, ANIA_10234, ANIA_10238,
ANIA_10240, ANIA_10251, ANIA_10307, ANIA_10324, ANIA_10336, ANIA_10365, ANIA_10394, ANIA_10478, ANIA_10529, ANIA_10556, ANIA_10707, ANIA_10723, ANIA_10728, ANIA_10760, ANIA_10792, ANIA_10822, ANIA_10874, ANIA_10973, ANIA_11043, ANIA_11061, ANIA_11072, ANIA_11077, arg2, argEF, atg12,
atg3, atg5, citA, cwc24, cyp8, cysA, dcn1, dscA, erf2, esa1, fyv10, gcnE, gup1, hat1, hcsA, hemA, hrdA, hulA, kae1, lcb2, lcbA, mcsA, metE, ornA, pbsA,
penDE, pex10, pex12, pex4, pfa3, pfa4, pfa5, pkiC, rad5, skpA, stcK, swf1, swoF, tom1, uvsH, uvsJ

Identifier: GO:0016746
Synonyms: transferase activity, transferring acyl groups
Parent terms: is a transferase activity
Child terms with annotated genes: acyltransferase activity, transferring groups other than amino-acyl groups (186); aminoacyltransferase activity (106); acyltransferase activity, acyl groups converted into alkyl on transfer (9); amino acid acyltransferase activity (3)
